absent maxillary shelf
Mus musculus, Mouse Genome Informatics, Mammalian Phenotype annotations of single-gene genotypes

missing bony projection of the maxilla that normally fuses with palatine shelf to form secondary (hard) palate

Identifier: MP:0000430
Synonyms: absent maxillary palatal process; absent palatal process of maxilla; absent palatine process
Parent terms: is a abnormal maxillary shelf morphology

Genes whose perturbation gives this phenotype (10):
- Cdon (cell adhesion associated, oncogene regulated): Cdon<tm1Rsk>/Cdon<tm1Rsk> PMID:21183473
- Jag2 (jagged 2): Jag2<tm1Grid>/Jag2<tm1Grid> PMID:9531541
- Kcnj13 (potassium inwardly-rectifying channel, subfamily J, member 13): Kcnj13<tm1(KOMP)Vlcg>/Kcnj13<tm1(KOMP)Vlcg> PMID:26402555
- Dlx2 (distal-less homeobox 2): Dlx2<tm1Jlr>/Dlx2<tm1Jlr> PMID:9187081
- Gli2 (GLI-Kruppel family member GLI2): Gli2<tm1Alj>/Gli2<tm1Alj> PMID:9006072
- Prrx1 (paired related homeobox 1): Prrx1<tm1Tex>/Prrx1<tm1Tex> PMID:7758948
- Tgfb2 (transforming growth factor, beta 2): Tgfb2<tm1Doe>/Tgfb2<tm1Doe> PMID:9217007
- Msx1 (msh homeobox 1): Msx1<tm1Rilm>/Msx1<tm1Rilm> PMID:7914451
- Pax9 (paired box 9): Pax9<tm1Rbal>/Pax9<tm1Rbal> PMID:9732271
- Memo1 (mediator of cell motility 1): Memo1<m1Will>/Memo1<m1Will> PMID:26746790
